Organism: Homo sapiens
Source: DSigDB
Evidence: ChEMBL activity

Targets (1):
- ALDH1A1 (aldehyde dehydrogenase 1 family member A1): Potency 14125.4 nM

Compound: disulfoton
